Organism: Mus musculus
Source: Alliance of Genome Resources disease annotations
Evidence codes: IEA electronic annotation

Associated genes (1):
- Prdm13 (PR domain containing 13): implicated via orthology, IEA based on Prdm13 (Dme)

Disease: North Carolina macular dystrophy
A retinal macular dystrophy characterized by limited drusen, larger confluent drusen, or severe colobomatous-like chorioretinal atrophy in the central macular region present at birth that are nonprogressive that has material basis in heterozygous mutation in a DNase I hypersensitivity site on chromosome 6q16 upstream of the PRDM13 gene.
Identifier: DOID:0070439
Synonyms: CAPED; central areolar pigment epithelial dystrophy; central retinal pigment epithelial dystrophy; MCDR1; NCMD; progressive foveal dystrophy
Parent terms: is a retinal macular dystrophy
